Organism: Pseudomonas aeruginosa PAO1
Source: Gene Ontology annotations
Aspect: biological process
Evidence codes: IEA electronic annotation

Genes annotated directly (1):
- pvdL (peptide synthase): involved in, IEA

GO term: Actinobacterium-type cell wall biogenesis
A cellular process that results in the biosynthesis of constituent macromolecules, assembly, and arrangement of constituent parts of a cell wall of the type found in Actinobacteria. The cell wall is the rigid or semi-rigid envelope lying outside the cell membrane. Actinobacterial cell walls contain characteristic mycolic acids, of which some are covalently linked to the cell wall peptidoglycan and others accumulate at the cell surface.
Identifier: GO:0071766
Parent terms: is a peptidoglycan-based cell wall biogenesis
